Organism: Homo sapiens
Source: Enrichr library lncHUB lncRNA Co-Expression
Set type: genes whose expression correlates most with the named gene across public RNA-seq samples
Resource: https://amp.pharm.mssm.edu/lnchub/

Genes (100):
ACOT9, ADAM12, ADPRHL1, AVEN, AXL, BMP1, CALU, CAV1, CD248, CGB1, CGB2, CGB3, CGB5, CGB8, CMKLR2, COL5A1, COL6A1, COL6A2, COLGALT1, COPS3, CORO1C, CT47A1, CT47A10, CT47A11, CT47A12,
CT47A2, CT47A3, CT47A4, CT47A5, CT47A7, CT47A8, CT47A9, CT47B1, DAPK3, DIRC1, DSE, EFEMP1, EMP3, FAM180A, FAP, FBXL13, FGF5, FMR1NB, FSTL1, FTSJ1, GPR176, GPX8, HS3ST3A1, HSF2BP, IKBIP,
IL26, ITGA5, LETM2, LGALS1, LOXL1, LOXL2, LRRC17, MAFB, MED10, METRNL, MMP14, MSANTD3, OLFML2B, OPN1SW, OR10A6, OR5H1, OR5H14, OR5H15, OR6C1, P3H1, P4HA2, P4HA3, PAGE2B, PAGE3, PAGE5,
PANX3, PDCD1LG2, PLAUR, PLEKHO1, PPP1R18, PTPRQ, RCN3, RRAGC, RRP36, RUNX2, SEC23A, SERPINH1, SLC12A8, SNAI2, SNAPC1, SNX6, SPHK1, TEX29, TGFB1, THBD, TICAM2, TPM4, TRAM2, TUBB6, XAGE5

Gene set: LINC02154
